immunodeficiency 60
Mus musculus, Alliance of Genome Resources disease annotations

A combined T cell and B cell immunodeficiency characterized by variably decreased immunoglobulin production, decreased T-regulatory cells, overall impaired lymphocyte maturation, inflammatory bowel disease and recurrent sinopulmonary infections that has material basis in heterozygous mutation in the BACH2 gene on chromosome 6q15.

Identifier: DOID:0111954
Synonyms: BRIDA; IMD60; immunodeficiency 60 and autoimmunity; immunodeficiency and autoimmunity, BACH2-related
Parent terms: is a autosomal dominant disease; is a combined T cell and B cell immunodeficiency
Evidence codes: IEA electronic annotation

Associated genes (1):
- Bach2 (BTB and CNC homology, basic leucine zipper transcription factor 2): implicated via orthology, IEA based on BACH2 (Hsa)
